# LINC00472

Organism: Homo sapiens
Source: Enrichr library lncHUB lncRNA Co-Expression
Set type: genes whose expression correlates most with the named gene across public RNA-seq samples
Resource: https://amp.pharm.mssm.edu/lnchub/

Genes (100):
ADAM20, AFF4, ALMS1, ANKRD26, ARHGAP29, ARHGEF12, ASH1L, ATP6V1A, ATXN7, BLTP1, BRWD1, CACNB4, CCDC144A, CCDC148, CCDC30, CCDC7, CDH16, CDKL1, CLCNKA, CLMN, COBLL1, COL4A4, CPLANE1, CUL5, CYFIP2,
DNAH14, DNAH7, DOCK1, EFCAB6, EPB41L5, ERBB4, ERCC6L2, GARIN6, GCNT7, KANSL1L, KIAA0825, KIAA1328, KMT2C, KRABD5, LDHAL6B, LNPEP, LRBA, MBD5, MINDY2, MOB1B, MON2, MYO6, MYO9A, NF1, NFAT5,
OR13G1, OR13H1, OR1B1, PARD6B, PATJ, PHC3, PIK3C2A, PPP2R3A, PRKAA2, PTGER3, PURA, RGPD5, RGPD6, RGPD8, RNF152, SETBP1, SHPRH, SIM1, SLC16A7, SLC35F5, SNX13, SPMIP2, STPG2, STXBP4, SYNE1,
SYNE2, SYNJ2BP, TAS2R13, TAS2R3, TAS2R30, THSD7A, TMEM72, USF3, UTRN, VPS13B, WDFY3, WDR74, ZBED6, ZBTB20, ZBTB37, ZBTB44, ZC3H6, ZNF124, ZNF407, ZNF493, ZNF564, ZNF717, ZNF782, ZNF844, ZNF91
